spermatogenic failure 7
Homo sapiens, Rat Genome Database disease ontology annotations

A spermatogenic failure that is characterized by autosomal recessive inheritance of impaired or absent sperm motility and increased incidence of morphologically abnormal sperm that has material basis in mutation in the CATSPER1 gene on chromosome 11q13.

Identifier: DOID:0070173
Synonyms: CATSPER1-related male infertility; CATSPER1-related nonsyndromic male infertility; CATSPER-related nonsyndromic male infertility; MIAR; MIM:612997; SPGF7
Parent terms: is a autosomal recessive disease; is a spermatogenic failure; is a Asthenozoospermia
Evidence codes: EXP inferred from experiment; IAGP association of genotype and phenotype

Genes annotated directly (3):
- CATSPER1 (cation channel sperm associated 1): EXP from CTD; IAGP from ClinVar; IAGP from OMIM; 4 more
- CATSPER2 (cation channel sperm associated 2): EXP from CTD
- STRC (stereocilin): EXP from CTD; IAGP from ClinVar PMID:21078986; IAGP from ClinVar PMID:22147502; 1 more
